Cell type: Natural killer T (NKT) cells, Breast
Species: Homo sapiens
Database: singleCellBase
Papers: Stromal cell diversity associated with immune evasion in Human triple-negative breast cancer
Tissue: Breast

Markers, PMID 32790115 (3):
GNLY KLRD1 NCR1
